Organism: Homo sapiens
Source: Harmonizome dataset TISSUES Curated Tissue Protein Expression Evidence Scores (part 1 of 2)
Set type: tissue
Association: protein-tissue associations by integrating evidence from manual literature curation
Measurement: association by literature curation

Genes (5438):
RBSN, CNOT1, CDK16, ZNF503, AFAP1, CKB, EDC4, SCD, EIF3G, H4C4, ZMYND8, LRATD2, TNFAIP3, TFAP2C, MAP1A, FER, NUDT5, SLC30A5, ARHGEF17, PLPP3, DUSP3, EDC3, HLCS, GOLGA1, ATXN2L,
FRYL, DNAJC24, H3C2, GPSM2, PLCD3, PTGR1, HNRNPA3, NASP, SUZ12, EIF2AK3, PYCR2, PSME4, ESR2, PRMT2IP, CXCR4, SNX16, VAC14, CLGN, PRPF39, GORASP2, ZNF787, UBAP2, HSF2BP, HMGXB4, TRIM3,
NUP214, CIRBP, RBM41, PPM1J, KEAP1, HASPIN, NFYA, GEMIN5, ADGRB3, TPRN, VPS37A, ROCK1, TMEM260, CAAP1, ISOC2, FAM234B, IFT54, KGD4, RIOK2, MAP1B, TSPAN3, SRGAP1, RANBP1, SPNS1, YAF2,
EIF1, DSG2, CAPN10, KLHL27, DESI1, RNF216, ARFGEF2, NFATC2IP, TCF12, ZBTB38, NIPBL, OAS2, DDHD1, ANKRD54, FBXO3, ZNF740, RHBDF2, GRAMD2B, SMAD5, PNPT1, RBM27, IFITM3, KIF22, BLM, TASP1,
FADS2, TMT1A, NSUN5P2, TTC28, SNCA, STX12, IFRD2, EZH2, ARHGDIA, AVPI1, PSMC3IP, RCC1L, TRIP11, ATF7, CDC40, EIF3A, KIF24, TFG, NSUN2, MARCKSL1, TENT2, ALDH1A2, COG5, PUM1, KAT14,
COBLL1, MCM8, ARMC1, KDM3A, TBC1D15, STRN4, UBASH3B, ARID5B, RBM4B, AEBP2, GNG12, HECW2, RNF181, BRD2, UBE3D, SFSWAP, ARHGAP29, GRWD1, PDE1A, SGSM3, SPPL2A, VPS50, E2F4, HRH1, PRKAB2,
RBM22, TBC1D10B, SORBS3, H3C7, ITGB1, AMPD2, UCHL5, SNORA29, ZNF408, UBXN7, ZNF585A, TBC1D10A, SLC35G2, PPIG, RILPL1, PRIMPOL, MLLT3, DNAH8, KRT14, ZEB1, MYADM, POC1B, CAPG, AFF3, PRKCZ,
MTMR11, RCC1, ZNF34, CRAMP1, PRPF19, SCRIB, MTMR6, MRPS16, LSM6, REST, DUSP16, CTPS2, RNF8, HINT1, KCNMB3, RACGAP1, CEP41, AAGAB, DNAJC19, ATAD3A, SNRPB2, ISG20L2, CEBPZ, RSBN1L, WBP11,
RBM15B, RRP36, NXT2, EXOSC1, PML, TRDMT1, USP6, ACTL6A, ZNF431, AP3D1, PSENEN, ADM5, NACC1, PSD3, UHRF2, PHRF1, NVL, ATG13, DCTN1, SRSF11, PPP2R2D, SCAMP3, MED24, ZNF343, NDEL1,
DUSP9, KLK13, ULK3, ACTR8, CAST, VIRMA, JCAD, ZNF558, AHI1, PAXBP1, WIPI2, TRIB3, JAM3, PINX1, KLF16, MUS81, FTSJ3, KIZ, RPS2, NOL4L, FGD1, PRICKLE3, PBRM1, C1QBP, HEBP1,
BUD13, PYCR1, MBD2, WIPF1, SSBP2, USP32, DNAJC5, KCNH5, PTK6, ZBTB26, JAKMIP2, ATXN10, RNF44, WAPL, RAD23B, CAPNS1, TRIP10, PIK3R2, FN1, CDC42EP3, NIFK, DYNC1H1, ZNF609, IFT46, TRIM21,
CDK10, HDAC3, SND1, MYC, ZFC3H1, RRP1, MORF4L2, BLVRA, NPHP3, SLC31A2, KIAA0232, MED26, PNKP, POLDIP3, TBX3, TMEM70, CCNB1IP1, RALGPS2, PPP4R3B, RAVER2, MAZ, CASKIN2, FASN, SNAPIN, COPA,
ADGRG2, FAM32A, MIEF2, SCFD2, SETD7, NR2F6, MAST2, PLCL2, DNAJC2, TSPYL4, AURKA, HOMER3, MLLT1, KLC2, RMDN3, NEU3, RLIG1, QARS, PAGE1, SNRNP200, COL28A1, FBXO5, BAP1, TENM1, PHF20L1,
ARFIP2, REXO4, BNIP2, HEATR5B, ZNF280D, GADD45B, LBR, EPS8L2, CDV3, BABAM1, SNUPN, HOXD9, ABCD1, RAC1, EPRS1, ARHGAP35, JMJD1C, PCDH7, PKP4, CA5BP1, MRPS17, TCTN2, ABHD17B, PABPN1, IQGAP3,
NXT1, PLLP, CDT1, TAP1, NENF, PUM2, JUP, MAF1, DTNB, BNC2, NIP7, ZNF592, FRK, TTK, KCTD7, SETD3, ZBTB1, ZDHHC20, ARHGEF18, FAF1, BDP1, PGBD1, TSHZ2, SETX, PDS5B,
CHTF18, HNRNPDL, CD58, RBM7, AAK1, MRC2, FXYD6, TKT, DENR, RNF220, STXBP5, DAPK3, PSMD11, GEMIN6, CDC42EP4, TRA2B, TAF1, NOL10, USP39, DDX54, CCND2, GNAO1, TOPORS, RANBP17, PMVK,
E2F1, PRUNE2, KDM2B, TADA2B, CASP9, PHF1, RAB9A, PAN2, TRIM24, MIR4315-2, SIK3, PELO, U2SURP, GSTM3, CORO7, ENSA, FOXO1, TRAF2, TMPO, KIF18B, SAV1, PTK2, CNKSR1, BAD, ELK3,
NUP188, TRIOBP, SLC38A6, G6PD, RPL17, AHCYL1, PRKCD, STX5, MLF2, MMP15, MOCS3, MCAM, LTV1, CXXC1, FBXW5, RIN2, PUS3, TPR, LRRC41, EPC1, CUL3, DNAJB6, CIAO3, M6PR, NUP35,
TMEM87A, CSRP1, CTBP2, SACK1H, NMD3, TTC38, SUV39H1, BCL2L12, SPG11, CAMK2D, SAFB, CBX3, WDR46, PPP1R8, EPS15L1, ARHGEF12, SETBP1, HDAC2, PTBP2, MAMSTR, ERBB2, RTKN, IGFBP4, MCCC2, TMEM186,
PPP1CB, PHF6, SMIM15, EI24, AKAP1, TBCC, SNX8, MRPS18B, AJUBA, FOXA3, DHX57, GAS2L1, S100A9, CAVIN3, MAP4K2, BCL7B, ACLY, SLC46A1, OR51E1, H2BC5, PRKAR1A, NONO, SEC13, H4C11, LRRC8C,
CC2D1A, SCAMP2, ARFGEF1, DIDO1, SH3BP1, THUMPD1, SLC25A11, DYRK1A, PEX3, TRIM27, IREB2, GPATCH8, TMSB4X, TLK2, DIAPH3, GTF3C4, CALD1, ZBTB10, RLBP1, RCOR1, ZFAND5, APOBEC3G, RPRD2, HPS5, WWTR1,
SLC7A11, MSN, DNM1, ITPRID2, KMT5B, RNF40, EXOSC8, SELENOS, PIP4K2B, MIR4315-1, PHLPP1, SDAD1, PHF12, MTUS1, KRT25, PHGDH, RBMS1, MMACHC, ERGIC2, PES1, SERTAD1, LIN7C, ZNF217, NOL11, TXNRD3,
VIM, IQCE, CFDP1, EPDR1, KIF2C, ORAI3, IP6K2, ENTREP3, NCAPG2, RSBN1, RAD51AP1, TIMP1, MSL3, KLHL25, H4C14, ENOX2, MARK2, MAD2L1BP, CHPT1, RPS9, UBA1, ELAPOR1, RAB5B, MSANTD4, C1QTNF5,
ANP32A, SLC3A2, ATP13A3, SPATA24, POLR3E, DZANK1, WDSUB1, MVD, GATA3, DZIP3, IGFBP1, ANKS1A, EDRF1, DNAJC9, PRKCG, RAVER1, COG3, SLC20A2, TRIO, NUP50, PLEKHA4, ESCO1, SUDS3, SNX30, ANKRD28,
SLC1A3, ZBED2, POGLUT2, RPS6KA3, RAI1, EIF2S2, CTDNEP1, OGA, RAD50, DPYSL2, AKAP19, PNKD, SEC16A, DSTN, SAP30BP, STK11, COTL1, HBP1, MNX1, HAUS1, PDCD4, NSUN5P1, ATXN1L, HOOK3, KTN1,
DOCK5, TCF3, ABCC3, TST, RAD54L2, MPG, RBM33, U2AF1, DONSON, MR1, NEK2, TAF15, OTUD5, TOR3A, RBM39, WWP2, IL17RB, DAP3, ZMYM2, PI4KB, DLG1, CITED1, NUCLEOLIN, MYSM1, VRK3,
APH1A, FCHO2, EIF3D, SGTA, ANAPC1, TRIAP1, UVSSA, TAGLN, RALGAPA2, NUP155, VASN, NUCB2, DENND5A, SLC35H1, SPTBN2, CTAG2, EHMT1, ZWILCH, ADIPOR2, CSK, CD151, CPSF4, ZYX, MRPL44, MCMDC2,
CABLES2, HECTD4, HAVCR1, DHX8, ARHGAP1, CAPRIN2, WDR47, SGO2, PFAS, H4C8, PPP1R14A, DDX17, SPATA20, RTN4, INTS13, ZNF574, NGRN, CDR2, SLF2, BIN3, EML1, ZNF713, TRAPPC6B, SLC39A10, MYO5A,
AMOTL2, EGFL7, XAB2, GSK3A, AFTPH, EP400, C19orf33, SERP1, CDK1, MAPRE2, ZNF326, SAMD1, PASK, CTBP1, CREB3, SRPRA, BCAT1, TRIM33, CEP131, AGTR2, OSBPL6, SEPTIN8, ALKBH6, PCNP, SMCR8,
SRA1, RFX7, USP5, RUNX3, CCNH, CARMIL1, CENPA, NHP2, GNL2, IMPA1, HOXC10, ITSN2, NUDT9, RPP38, CKAP2L, OSBPL8, CHMP5, AKAP8, NCBP2, CLASRP, RELB, PCM1, MINDY3, HMGN3, FANCE,
CLIP1, SPRY4, PHF2, PHACTR4, ITGA11, ABI1, HOXB4, SENP7, ARHGEF11, NUP107, SPRING1, STARD10, SSR1, PPP1R13L, HTATSF1, TBC1D2B, SPAST, SMARCA4, COG4, BLOC1S4, CLK1, ARHGAP42, ARHGEF16, DDX49, ATP6V0A4,
SETD1A, SMARCA5, FCSK, KANSL2, SLC29A3, IFI27L2, BRIP1, FXYD7, JADE1, TMEM139, DGKQ, SNAPC1, GRB2, DMKN, CWC27, FOSL1, PYGL, SMC3, DACH1, CACTIN, SASH1, SNX15, TMEM126A, RPS3, HSP90AA1,
DIXDC1, SART3, SLC38A1, SEC14L1, CDC25B, PARG, TLN1, RABL6, PODXL2, SRSF8, RTL10, PPP1CA, CDC6, STX6, CBX5, EPN1, DMAC2L, ZNF3, ERCC1, PPP1CC, GFPT2, ABL1, RPL24, UTP20, MTA2,
PLA2G4C, FOXC2, RECQL, GOLGB1, KIF23, ZDHHC5, RIC8A, ITPR1, FICD, FOXM1, SLC12A7, KLF10, PEG10, TMEM192, USP13, CWC15, DPH6, KANK2, CHRDL1, STK25, CAPRIN1, SEC31A, PCNX3, NACA, RPS6KA4,
FOXP1, SFRP4, PUS1, PABPC1, FLCN, LRRTM3, ZFYVE9, ALPI, CHMP3, PRC1, FOXK2, RBMX, BAZ2B, GLO1, STAT5B, UBE2S, TACC1, PSMA1, METAP2, TRNT1, GSDMC, FLOT1, NRSN2, RGS5, NEURL4,
INPP5F, AP1G1, NCAPH2, PTK2B, GTSE1, FNDC3B, CHD4, FOLR1, ZC3H8, NUP93, SKP1, SEC61B, GNL1, ARL3, MGAT4B, LMF2, SLC4A1AP, ZNF799, ADAR, GPS1, RNF214, TRPV6, DCK, ATP7A, HSP90AB1,
PNRC2, SMG8, MAPK3, PERM1, THOC5, SRSF9, IFITM2, ASH2L, KIF13A, TMF1, SP2, ZHX1, TRAF3IP2, GSK3B, NUP54, UNC13B, TYW3, SPX, DNMT3A, ADGRG1, KANK1, CRIP2, ALDH7A1, PJA2, GPSM1,
CISD2, KATNA1, IGF2BP1, BNIP3, IK, SNRPA, MYO18A, CDKN2AIP, EHBP1L1, ALG13, FLYWCH2, ELAC2, NCAPH, ADAT1, USP1, PRELID1, MTF2, HRNR, DSN1, VCP, SLC26A2, GTF3C3, CEPT1, DERL1, CLCC1,
KDM2A, CYB5A, URB1, PTPN3, NOP2, ATXN7L3, SCAF8, BAZ2A, RCBTB1, NUMBL, PPP1R13B, HYLS1, INF2, LIMK2, SMAD3, TANC1, RPS13, CYP1A1, A2ML1, PLD1, ZNF764, PPIL4, PGM1, ZNF532, NCKIPSD,
FBXW2, ATAD5, NUP205, RAMAC, UBE2Q2, ITPRIPL2, ADARB1, RASGRP3, PRRC1, SLC2A1, CTTN, HTT, LYN, CNOT2, TLE2, GULP1, PPIC, NDRG3, HCFC1, SNRPB, H2BW2, TACC2, RAN, FANCD2, PGLS,
VDAC2, AKAP11, SKA2, TRA2A, SLC26A6, ATG4B, PPP4R2, TERF2, DHRS11, THSD4, RCHY1, NR2F1, TICAM1, TOR4A, CCNE2, RPF2, STRIP1, ANKLE2, WDR5, CNOT12, FANCG, UFD1, MSRA, SLC40A1, TLE5,
KRABD5, HNRNPM, SPEN, DHCR7, IP6K1, GATAD2A, ULK4, DYM, RBAK, ARID1B, B2M, NR4A2, DCBLD2, ABRAXAS1, TGFB1I1, CDCA5, RASD2, ANGPT4, MCL1, ACBD3, FKBP5, SHC1, MCOLN2, TEPSIN, MSH3,
WDR3, HNRNPAB, CRIP1, NCAPD2, GTF2I, SELPLG, CCDC8, UBE2V2, CD200R1, CHORDC1, FGFR1, SEC23B, MOCOS, BCAS2, LNX2, FAT1, DENND4C, KIF7, OSBPL10, PRKCQ, TLE4, NAB2, PHC2, MUC2, METTL3,
PWP1, HMGN4, GADD45A, TP53INP2, KAT5, CYP4F12, MISP, TOPBP1, ATP6AP2, PLK4, SLC39A3, DHX30, MPHOSPH9, TLN2, PPP2R5A, COL6A2, THAP11, NSMCE3, FNDC11, CHML, ATG14, ARFGAP1, TNFSF13, DOCK10, USP7,
SNIP1, AP3B1, RPL9, TMEM201, MICAL3, RPL12, PRPSAP1, TMSB10, NOTCH2, SURF2, GBF1, MTA1, TMEM38B, PKP3, PSMB2, LIN9, OTUD4, EEF1D, ADCY6, SEC22B, KIF18A, RPL14, RPS24, DFFA, FZD6,
OCIAD2, EMC4, NFATC4, EPS15, ENTPD1, CDKN2C, GYS1, YWHAE, UBR4, MLKL, ENO2, ACTR5, HBS1L, MCPH1, PTBP1, NOC2L, PAPOLG, RABL2B, SRSF4, DRAP1, CDK5, DPY19L4, ZZEF1, GTF2H4, FBXL5,
ZFPM1, ELAVL1, LDHC, KLF3, IPMK, PDAP1, FOSL2, OSTM1, POLR2H, ATL1, OSBPL11, SETDB1, PIGG, MFF, KRABD2, CENPH, SIDT2, ORC4, USP31, SON, CIMAP1D, FMR1, PLA2G12A, DENND3, EML3,
IPO8, YTHDC1, RPA2, IQSEC1, PRDM10, RALY, GRB10, GAPDH, TOP2A, CORO1B, SH3PXD2B, PPFIA3, TSPYL1, RNASEH2A, RNF149, TMUB2, SNRNP27, SNAP47, XPC, PHF21A, ITM2B, RNF4, CLSTN2, OAS1, KCTD9,
CLTC, TTYH2, TOE1, NOL8, MAP3K20, TAF5, AURKB, PDE10A, KPRP, PITX1, RASA3, XRCC5, CDC42BPB, MTX3, ACOT13, COG1, ANO1, SRGAP2, IGHMBP2, GPHN, ERAL1, ARFGEF3, GINS2, DOK1, POLR2J3,
CRKL, TRPC4AP, ENPP3, PAK1, OXCT1, CERT1, ETNK2, RFC1, RPS17, USP37, DAB2, TUBGCP2, PRAG1, H3C6, LRRN4CL, ALG1, KLHL4, DDX50, CDK2, KIFBP, ELF3, ACACA, CNN2, SYMPK, ANXA5,
PCGF1, FANCA, CNIH4, FGFR1OP2, HERC4, ZNF639, EP300, RAB23, ZNF280C, NCOR2, JMJD8, KCTD15, DROSHA, CCNL2, EHD2, RNF213, HDAC7, XRCC1, RAF1, SKIC2, TTF2, FUNDC1, HILPDA, SNAP23, ZNF419,
LSM11, ACACB, FANCI, SRCAP, PLCG1, FARSA, PCDHB5, ANKHD1, CDC42EP1, MAGED2, TJAP1, SAR1A, XPO1, TCEAL1, CINP, NFRKB, FMNL1, GPS2, GNB1, MIF4GD, SLC6A15, ZNF622, METTL18, ZMIZ2, HSFX1,
SIPA1L2, ADRM1, ARID4A, ZNF280B, PBXIP1, ZBTB44, G3BP2, MBD3, KDM3B, IL6ST, SOX13, ACD, EFTUD2, BOP1, OTUB2, PTS, CUL4B, MAD1L1, FASTKD4, FAM114A2, MLXIP, KMT5C, IKBKG, USP18, TEF,
MTRES1, ZNF600, TTC14, TOP1, RBM15, MUM1, NUDT18, RAB29, WDR1, TAF7, PDPK1, NPDC1, CTU2, LRRC8A, BRAF, SLC4A2, YTHDF3, GRB7, DNAJC15, DCP1A, MTHFD2, SLC12A6, OXR1, GMEB2, TBC1D5,
FRG1, CELSR2, POLE2, PNISR, LRR1, UTP23, USP22, CBARP, CENPT, NMRAL1, ZNF800, STOM, FASTKD2, BRWD3, IL17RC, SEPTIN10, DEPDC5, GPAM, PIGH, SEC63, ANXA8, MAP2K6, EEF2K, PLSCR1, TRAF7,
PSMB8, PCGF5, ATG7, CALML4, BRI3, RSRC2, CAPN3, PPM1F, UGP2, ILK, SFXN1, PPAN, NUDT3, EMSY, TOMM40, RFX5, ACAD9, TCEAL4, BLTP1, PI15, NXN, PAFAH1B2, PELI3, SSNA1, MTRR,
ATG2A, XPOT, NSUN4, TRIM29, BRPF1, KIF13B, TXNL4A, YKT6, TRAFD1, NARS1, TYW1, RPF1, CSNK2A2, TECPR2, SPP1, GMPS, RBBP4, RYR3, YES1, ARHGAP45, ENOX1, ARL17A, DCX, KIAA1586, PARP12,
ATMIN, SPHK1, CENPV, PRICKLE2, SH3BP2, CLN3, DCUN1D4, ANXA8L1, PDCD6IP, DDX42, CEP95, GORAB, BCO2, BRAP, OSBPL3, KRTAP2-1, PSPH, PSMA5, RXRA, UMPS, IGSF11, VPS35, DGKH, KRT7, RPLP0,
IGF2R, DST, DYNC1LI2, USP33, ZNF460, MCM7, MPZL1, PRDX6, LIMCH1, SOX11, PAK1IP1, RAD51D, FKBP10, NEDD4, TOR1AIP1, INO80E, MICAL2, RGS4, MTERF1, CCNT2, SYNE1, CREBRF, NAP1L1, MAK16, TRIP13,
DMD, PRPF3, SUGP2, TICAM2, DNASE1L1, MAPK1, UGDH, TAGLN2, RPS20, ST7, DGKA, APOBEC3B, CSF1, ATXN2, PKN2, PNPLA6, HMMR, RGS19, HELQ, CCT8, ARAF, SKAP2, MMP23B, SLC45A4, KIFC1,
EIF5A, TNFAIP1, ORC2, NLRC4, NDUFA11, FYTTD1, MAPK7, ZNF335, SHROOM3, TMEM208, QRICH1, ZC3H13, UBR5, PGRMC1, SMG7, SEC24C, DVL2, ERP44, PIEZO1, BCLAF3, SLC7A5, HEXIM1, MTREX, FGFR3, RAD1,
RBM4, JMY, KAT8, TWF1, TAF11, ZNF433, SEL1L3, FEN1, CABIN1, MAVS, PPFIA1, PEX1, SMARCA2, GPER1, SCAF4, MYOF, RANBP10, PLEKHG4, APRT, FKBP4, SRGAP3, ZC3H11A, MGP, DBN1, MAP7,
DGCR8, UCKL1, COA1, RP2, PACS1, CMSS1, RNF138, HSPH1, NUMB, TTLL5, EHBP1, ANXA3, GPAT3, SIRT2, RIDA, GOLGA3, NUP85, DDX23, LUC7L2, PARD3, YWHAQ, HSPBP1, PI4K2A, GPI, PCF11,
PLEKHH3, RHPN2, TUBB6, TREX1, SPG21, METTL13, WDR70, WDR12, PRCC, SNX3, EPN2, TXNDC12, SENP3, LSG1, ASMTL, MCRS1, ZNF322, HAUS7, HMGA1, PFKL, BCL2L13, PLIN3, TMEM181, PSEN2, PPP1R7,
NXF1, ARHGAP23, MED16, KMT5A, RB1, MPHOSPH10, LMBR1L, SNX25, ZNF580, RUSC2, HNRNPD, CEP55, LDLR, HNRNPH3, RBM28, DCBLD1, ZC3H3, SPHK2, PRKAG2, NME4, CLPTM1, FYN, DPP4, LIN52, KLC3,
WNK2, MRPL23, MCM10, NHERF2, ETV6, HOXA5, SVIL, RAB13, CTIF, TPM1, DENND1A, TDRD3, FNBP4, CAVIN1, CHEK1, UCK1, METTL2B, SH2D3C, SRSF10, NBR1, APBA3, BBS9, BNIP3L, DTX2, SLK,
WWC1, ANAPC7, DTL, DHX29, ASB8, SACS, KANSL1, VAX2, SLTM, LATS2, AKAP12, ZC3HC1, EGR2, BLOC1S3, CASZ1, MED20, AMIGO1, TRMU, TAF8, NGLY1, ZNF652, DCAF15, JPT2, ZNF625, SAMD4A,
GEMIN4, PCDH1, LUC7L, TRIM44, SMAP2, ENO1, OBI1, UPF1, HTR2B, BCDIN3D, CCDC61, PRDM2, OXTR, CREM, NFIB, HIVEP1, FAR1, PSMA4, HNRNPL, USP34, TMEM42, MPZL2, DNMT1, BIN1, DNAJA1,
SLC20A1, NECTIN3, SDHB, PFKP, ACP6, NLE1, LIN54, BAIAP2L1, PSMB7, SMG1, SEPTIN9, MAT2B, EIF4A1, HABP4, RPL23A, ATG4D, NCAPG, ITGAV, SIN3A, ATOX1, PLEKHG3, KAT6A, CEP85, SUN2, ZKSCAN8,
VPS35L, PRR5L, LDLRAP1, PRKACA, GABPB1, CHLSN, MFSD11, DMXL2, ZBTB14, NKD2, H4C16, WAC, ARHGEF1, FMO2, NFE2L2, FHIP1B, OXSR1, SAP30, EXOC1, MMS19, ANXA1, VGLL4, HNRNPUL1, GDI2, DENND6A,
SH3BP4, ACOX3, AKIRIN2, SLC2A13, MAFG, OPTN, TUBGCP3, PITPNM3, RUSF1, WDR74, SRPK2, AKT1, DAPK2, HFM1, E2F7, YTHDF2, PSME3, DNMT3B, IFITM1, ZNF324B, PAX8, ZC3H4, SNX17, IL36RN, TRAP1,
KAZN, ZKSCAN1, KIF9, ARMCX6, KPNA4, PSEN1, PIM2, HMGCS1, CAND1, TBCE, YTHDF1, ZNF512B, SLC25A37, ARPC5L, ZNF496, STRN3, H1-4, PRKAB1, RNPEP, TERF2IP, LOXL1, TENM4, DPYD, NSMCE2, MTARC2,
SIPA1L1, ACBD6, EEF1AKMT3, TLR4, FBXL20, CHD1, TTLL12, APOBEC3F, UBA5, RPL11, GRSF1, RPAP1, MFAP2, PIAS1, SNX27, MTCH2, TRERF1, ITPRIP, ETS2, CAMKK2, ADAMTSL5, TUBA4A, SRXN1, NOP14, C1QL4,
DICER1, SIK2, PSMC4, CLCNKB, EXOSC5, CDK14, UBE2N, CYP4V2, SNRNP70, TMUB1, FGD6, CHURC1, ING3, BMPR2, PRPSAP2, RPS6KC1, SLC12A4, UBE2O, CAMK2G, CRTC1, SLC25A3, LRCH4, RUNX1, ZNF706, SH3GL1,
RIPK1, EIF3M, CKAP5, KDM5A, GPANK1, FBXO38, ECD, KRR1, PHF20, BAG2, ZNF704, PTPN12, AGGF1, KDM1B, ACSL4, LHPP, KLHL42, EPB41L2, ARHGEF2, RPL5, CCNY, PLEKHG2, CDC45, TMEM9, AKR7L,
PXN, NCBP1, NCOA1, CBLL1, SEC22A, AKAP8L, TSGA10, MTM1, MMUT, RING1, RABL2A, KCTD5, FUBP1, STK32C, CDH13, L1CAM, PDGFC, PJA1, YY1AP1, NKTR, UNC45A, INPPL1, PSMB6, H1-2, ATP1A2,
SSX2IP, RPTOR, PHKA2, KDELR2, ROR2, N4BP3, LNPEP, SPATA2, UBL5, ZNF350, CD2BP2, NCOA2, DDX3X, PKN3, STIL, AKT1S1, ADGRE5, FRS2, ZNF416, ARMCX1, DHX34, SLC2A6, RPL19, STRAP, COPS5,
POGZ, SLC43A3, RPL39L, TWF2, PHIP, RELL1, CCNB2, DEGS1, CC2D1B, SMG5, TFEB, TMTC4, IFI44L, RBPMS, VTI1B, TNIP1, RBM6, TFPT, DHX33, H4C3, LTBR, ANAPC5, BCORL1, ZW10, EIF3L,
GNA11, URGCP, BCKDK, MAP3K7, PYGO2, EIF4G1, PROS1, CPEB1, TRIM32, C14orf119, DVL3, WDFY3, MAP3K3, ZNF687, MED13, SGK1, ASPH, EXOC8, H2AZ1, ANKRD12, NAT10, TBC1D4, NR2C1, DYNC2I1, LMNA,
CCT2, GSTA4, ASB13, TSC1, RIC1, EEF1AKMT2, AKAP13, USP20, NHS, LDHB, CDC42EP2, PLS3, SENP6, EME1, SMUG1, GRTP1, ACO1, DDX55, BCL9L, H4C6, IFI27, GRAMD1B, HDAC4, CPOX, ORC3,
ZDHHC4, ATP5F1A, BORA, RRP7A, PRKCA, SMG6, SLC44A1, KCTD10, ZNF823, C2orf15, AXL, CIB1, NAPRT, SRSF1, MED12L, ERCC6, TCEA1, ELF2, ZNF638, MPDZ, TOMM22, SBF2, CFL1, PSRC1, EXOSC4,
DCAF8, SRRT, TMEM26, EIF2A, CLTCL1, DLX2, MCM5, SNTB1, CALM1, TYK2, CUL1, ITPR2, PAGR1, TMOD3, POLR1D, RPS27, KCTD1, LMNB1, PIKFYVE, RAB3IL1, LIMK1, RPL18A, RAD17, IMP3, SIKE1,
WHAMM, APEH, DNAJA4, REEP4, CHMP6, SLC25A46, SLC39A6, TMEM131, CREBZF, PRKDC, GRIPAP1, LMO7, ELF4, PLXND1, SLC29A2, TMX1, EIF2B5, SBNO1, DBF4, CTNNA1, SIPA1, TET2, PDHA1, HSPB8, HOOK1,
ERBIN, ETFDH, ZNF664, SYVN1, HDDC3, RMI2, PGK1, WDR33, SCUBE1, BICD2, DHX36, CLTA, PALS1, NOB1, KCNS2, SUGP1, DDX21, PAIP1, DUSP14, LARP4, MARCHF5, TARBP2, MRPS21, OSTF1, EIF3H,
RBM5, KIF15, STAG1, UBXN2B, RAP1GAP2, SCML1, PEX19, ZNF384, CSH1, PKM, TBCB, RPS6, PRMT9, CDK5RAP2, STK39, MAML1, PALB2, TERF1, KIF14, VANGL1, CEP72, RPL22, CRISPLD1, BIRC6, ABHD17A,
NPM3, CHMP7, CKAP4, SLPI, ANXA4, RIPOR1, ZNF346, HEATR6, IGFBP7, STMN1, GLE1, WDR77, TRPS1, TMEM131L, NT5C2, ATXN1, JKAMP, PROX2, SRP72, IGF2BP2, HOMEZ, ZHX3, ZNHIT3, ATP8B2, MIER3,
DPF2, HIP1R, IGF1R, RABGAP1, MTO1, DDX1, CLPX, TOB2, ACTN4, ICAM1, PHF3, DOCK8, PAICS, TBC1D23, SERPINB6, CCDC6, GNB5, RAD23A, PPA2, TMX4, CSNK1E, GCLC, CRYBG1, POLD3, CIAO2B,
CAMSAP3, CNOT4, KDM5C, TEX10, ZNF444, NDC1, ZBTB4, FAM50B, EIF4EBP2, DDX47, ZNF148, PDE8B, ZNF507, TRIM25, SOD1, BCL2L2, UBE2Q1, SLC1A4, FHOD1, SCYL2, DEPTOR, VMAC, ATN1, ABCF2, ALS2CL,
ZRANB3, DPYSL3, PSME2, SPINT1, MMGT1, RAP1B, BCOR, RNH1, AKIRIN1, MPHOSPH8, PLEKHM2, ELL, HIGD1A, AFDN, MFRP, TCF25, MSRB3, LSR, FARP1, HAUS6, ABI2, BEGAIN, ZNF28, MYH15, NBAS,
TRUB1, PPP1R12A, SNRPF, HIRIP3, VAMP1, KMT2A, FAS, ATP2B2, SYNRG, USP24, BCL7A, ZDBF2, RIOX2, IRS1, UIMC1, CES4A, WWC2, LARP7, TMEM170A, CEP43, ARID1A, CNDP2, ZNF662, FBXO30, SPAG7,
COA3, ALDH1L2, CARS1, CUL4A, FOXJ3, CEMIP2, WRNIP1, CSPP1, HSDL2, PRMT6, CNPPD1, CD44, TAF9, CLASP2, TATDN3, LMBRD2, DHDH, RNF20, MEN1, IPO9, SNX12, TIAL1, PTPN11, PIAS2, RPL18,
PPP1R14B, SH3KBP1, EPB41, NUF2, SLC41A1, CEP112, ZBTB9, ZNF511, PDXDC1, LIG3, POLE3, BST2, PPP5C, RBM12, RALBP1, SET, HARS1, SPCS1, GFPT1, NACA3P, MORC2, ITPR3, ARCN1, HSPA4L, HNRNPC,
SDC4, CAD, COX20, MAP3K6, USO1, ZC3H7B, KLF8, SETMAR, ATAD2B, NCAPD3, LEFTY2, WASH6P, ELOA, PIP4P1, MUC16, TRIM56, MTIF3, TMEM184B, SLCO4A1, R3HDM2, H1-10, CGGBP1, EPB41L3, ZBTB7B, HERC6,
ZSCAN31, DEK, CENPL, TUT7, KHSRP, TBL3, PPM1H, PEX26, ANKRD27, ATP8B1, AATF, HMG20A, BRD8, ZNF26, PPP2R5D, ELF1, PTPN23, DDX51, DPH2, PIP4K2C, FXR1, NCOA5, ARF6, ARID3B, TP53I11,
DNAJB4, CPSF7, PAXX, SPECC1, GM2A, HSPA12A, YLPM1, CUEDC2, USP35, ATRX, ADAM17, TMEM230, CD99L2, TMEM106B, BLTP2, PANK4, KRT17, ARHGAP17, AMD1, RRP12, ADD1, EXOC5, PHF24, ESRP2, MAMDC2,
CGAS, CAPZA1, AP2M1, TEAD1, DUS3L, MYPN, PSMB5, PAK4, CEP170B, ARHGAP11A, BRD1, SIVA1, PHB2, NFKBIL1, PTMS, EIF3K, ITGA2, TNS1, MNAT1, KIF3A, RBMS2, LMNB2, GPRC5C, TUBA1C, MAFF,
PIDD1, GPR158, MAX, CD99, POLR3K, WRAP53, AMOTL1, PPP2R5E, NAPG, ATL3, RTEL1, REPS1, ABRAXAS2, CWC22, DOT1L, SGPP1, NUP62, DCP1B, RBM25, GOLGA4, SYNE2, BECN1, PAQR7, RPL13A, ZCCHC24,
EIF1AD, BLOC1S2, ABHD17AP1, RPRD1B, NFIA, ITSN1, C2CD2, POM121, GAS2L3, MYO5B, BEND7, POLK, SEPHS1, PRRC2A, NUDT13, MAP3K2, KLF4, CHD1L, DEPDC1, SLC9A1, NFIC, USP6NL, CKAP2, KRT2, ZFP91,
NUP160, CYSLTR1, ZNF385A, MBIP, SETD1B, IL18BP, S100A4, SLC2A4, FDFT1, LRFN1, STX7, CHST14, CSTF2, PPP1R9B, CBR4, LACTB2, HECTD1, QRSL1, CBFA2T2, KCTD3, PDE8A, EZH1, ORC6, GNG7, NKRF,
ARHGAP4, PHLDB2, NBN, BYSL, RNF123, PLAUR, ZBTB40, NCOR1, EPHA2, RAD9A, NOC4L, KNOP1, SLU7, NEK1, UBE2T, PCGF6, ZNF398, HNRNPF, PPP1R35, PFKFB3, CALHM3, EPHB3, ANKRD26, IGFBP2, GJC1,
PLEKHA2, CDCA2, IMPDH2, PANK2, ZSCAN5A, IMMT, DYNC1LI1, EIF6, NCK2, COBL, NEGR1, PSMA3, L3MBTL3, BLZF1, TAX1BP1, TPM3, SUB1, ASH1L, ACTA2, ARHGEF28, CBX2, PRKCI, NDRG2, BCL7C, PI4KA,
LTBP3, VCL, PPP1R12C, GRN, WARS1, RPS14, HNRNPLL, CCDC180, MACROH2A2, VPS13D, DDX27, ISCA1, OGN, HMGB1, CHCHD3, HSPA4, SHPRH, ZKSCAN2, SREBF1, PCBP1, PDS5A, POLR2A, POLH, GCC2, H2AC20,
FRMD5, BOD1L1, UBXN8, SFPQ, JUNB, ACOX1, INCENP, FAM89B, ATP13A1, BICC1, RPS3A, TOM1, VPS18, FKBP15, TAF3, E2F8, RBM42, IRF2BP2, CSNK1A1, ENOPH1, MTMR9, FAM133B, MEA1, CBLB, ZNF550,
PCYT1A, H1-3, BMP2K, GTPBP1, TSPYL5, SCAND3, CCDC66, RASSF5, UTP25, MED12, DNTTIP2, MDH1, PRKAR1B, HSFX2, FAM169A, ELAVL2, FUNDC2, RGPD5, OGT, MPRIP, THAP3, MCM2, SLC35B2, PARS2, TEX2,
DDI2, SPART, CRK, GRK5, LRRFIP2, ARVCF, EPB41L5, RANGRF, ANP32E, FBLN2, DDX11, PRKRIP1, ABCC4, DDX60, GRAMD1A, CDC26, KIAA0753, PRPS2, TBC1D17, SNX7, KDM1A, DDRGK1, RBMX2, GTF2F1, PHC3,
SNRPE, PQBP1, SMAD1, TLK1, ZSWIM8, GATA6, EAF1, TUBB4B, ZNF646, PABPC4, ILF2, GAS2, BROX, CDKN1C, IDH1, CDK9, CDK17, APAF1, DCAF10, POLR3G, SH3PXD2A, MYO9B, RAB35, ANP32B, AP2A1,
CDCA8, SLAIN2, USP9X, SUN1, MDN1, PGM3, RAB12, MIA3, CHD3, KRT9, PIK3C3, SCAP, TMEM203, TAX1BP3, MAP3K8, NOM1, CPEB3, SLC30A6, YY1, MIER1, USP15, SLC7A6OS, NCOA4, WDR55, NAA30,
YBX3, ANKIB1, DNALI1, SLC6A8, AMBRA1, ARMCX3, PGR, SERF2, CDC14B, KRT10, VSIR, MISO1, PPP6R3, RRAS, SLC35F6, TMEM165, ATRAID, PYROXD2, RIOK3, MASTL, MINDY1, MSH6, YAP1, CPXM2, HNRNPH2,
RAB11FIP5, ZNF783, PEBP1, SKIC8, DHPS, DGLUCY, PPP1R9A, SMAP1, ABCC2, KAT7, ERCC6L, OSMR, SAMD4B, SNW1, MCM6, ERCC8, EHMT2, AHSA1, AP2B1, NR1H2, ZFR, RAB7A, CEP192, CEBPG, ZDHHC14

Gene set: uterus
An organ of the female mammal for containing and usually for nourishing the young during development previous to birth. (BRENDA Tissue and Enzyme Source Ontology, BTO_0001424)
